Relations of Homo sapiens C8orf82 in curated interaction databases, through Pathway Commons

C8orf82 interacts with AARS2 (BioGRID) [PMID 34079125]; ACAD9 (BioGRID) [PMID 32877691]; ACAT1 (BioGRID) [PMID 32877691]; ACOT1 (BioGRID) [PMID 32877691]; ACOT2 (BioGRID) [PMID 32877691]; AFG3L2 (BioGRID) [PMID 32877691]; APEX1 (BioGRID) [PMID 28986522]; ARFGEF3 (BioGRID) [PMID 32877691]; ATP5F1B (BioGRID) [PMID 32877691]; ATP5PB (BioGRID) [PMID 32877691]; ATP5PD (BioGRID) [PMID 32877691]; ATP5PO (BioGRID) [PMID 32877691]; ATPAF1 (BioGRID) [PMID 32877691]; ATXN3 (BioGRID) [PMID 29111377]; BCS1L (BioGRID) [PMID 32877691]; BEND3 (BioGRID) [PMID 32877691]; C1QBP (BioGRID) [PMID 32877691]; CARS2 (BioGRID) [PMID 32877691]; CASK (BioGRID) [PMID 32877691]; CCAR2 (BioGRID) [PMID 32877691]; CCT2 (BioGRID) [PMID 32877691]; CCT7 (BioGRID) [PMID 32877691]; CLPP (BioGRID) [PMID 31056398, 32628020]; CLUH (BioGRID) [PMID 32877691]; CPSF1 (BioGRID) [PMID 32877691].
C8orf82 interacts with CPSF6 (BioGRID) [PMID 32877691]; CPSF7 (BioGRID) [PMID 32877691]; CS (BioGRID) [PMID 34079125]; DAP3 (BioGRID) [PMID 32877691]; DLST (BioGRID) [PMID 32877691]; ECHS1 (BioGRID) [PMID 32877691]; ECSIT (BioGRID) [PMID 32877691]; EFTUD2 (BioGRID) [PMID 28515276]; EIF4ENIF1 (BioGRID) [PMID 32877691]; ELAC2 (BioGRID) [PMID 32877691]; ERAL1 (BioGRID) [PMID 32877691]; ETFA (IntAct/BioGRID) [PMID 26186194, 28514442, 32877691, 33961781]; ETFB (BioGRID) [PMID 32877691, 33961781]; EXD2 (BioGRID) [PMID 32877691]; FUBP1 (BioGRID) [PMID 32877691]; FUBP3 (BioGRID) [PMID 32877691]; GATD3 (BioGRID) [PMID 32877691]; GFM1 (BioGRID) [PMID 32877691]; GLS (BioGRID) [PMID 32877691]; GLUD1 (BioGRID) [PMID 32877691]; GRSF1 (BioGRID) [PMID 32877691]; HINT2 (BioGRID) [PMID 32877691]; HNRNPA2B1 (BioGRID) [PMID 32877691]; HNRNPA3 (BioGRID) [PMID 32877691]; HNRNPDL (BioGRID) [PMID 32877691].
C8orf82 interacts with HNRNPK (BioGRID) [PMID 32877691]; HNRNPL (BioGRID) [PMID 32877691]; HNRNPUL1 (BioGRID) [PMID 32877691]; HSPD1 (IntAct/BioGRID) [PMID 29568061]; IARS2 (BioGRID) [PMID 32877691]; IGF2BP1 (BioGRID) [PMID 32877691]; IGF2BP2 (BioGRID) [PMID 32877691]; IGF2BP3 (BioGRID) [PMID 32877691]; KGD4 (BioGRID) [PMID 32877691]; KHDRBS1 (BioGRID) [PMID 32877691]; LARS2 (BioGRID) [PMID 32877691]; LEMD3 (BioGRID) [PMID 32877691]; LETM1 (BioGRID) [PMID 32877691]; LRPPRC (BioGRID) [PMID 32877691]; MATR3 (BioGRID) [PMID 32877691]; MCM2 (BioGRID) [PMID 25963833]; MDH2 (BioGRID) [PMID 32877691]; MGST3 (IntAct) [PMID 29568061]; MMAB (BioGRID) [PMID 32877691]; MOV10 (BioGRID) [PMID 32877691]; MRM1 (BioGRID) [PMID 29568061]; MRPL12 (BioGRID) [PMID 32877691]; MRPL21 (BioGRID) [PMID 32877691]; MRPL22 (BioGRID) [PMID 32877691]; MRPL23 (BioGRID) [PMID 32877691].
C8orf82 interacts with MRPL24 (BioGRID) [PMID 32877691]; MRPL28 (BioGRID) [PMID 32877691]; MRPL41 (BioGRID) [PMID 32877691]; MRPL44 (BioGRID) [PMID 32877691]; MRPL45 (BioGRID) [PMID 32877691]; MRPL46 (BioGRID) [PMID 32877691]; MRPL50 (BioGRID) [PMID 32877691]; MRPL53 (BioGRID) [PMID 32877691]; MRPL58 (BioGRID) [PMID 32877691]; MRPS10 (BioGRID) [PMID 32877691]; MRPS14 (BioGRID) [PMID 32877691]; MRPS16 (BioGRID) [PMID 32877691]; MRPS17 (BioGRID) [PMID 32877691]; MRPS18B (BioGRID) [PMID 32877691]; MRPS18C (BioGRID) [PMID 32877691]; MRPS2 (BioGRID) [PMID 32877691]; MRPS22 (BioGRID) [PMID 32877691]; MRPS23 (BioGRID) [PMID 32877691]; MRPS24 (BioGRID) [PMID 32877691]; MRPS25 (BioGRID) [PMID 32877691]; MRPS26 (BioGRID) [PMID 32877691]; MRPS27 (IntAct/BioGRID) [PMID 28514442, 32877691, 33961781]; MRPS28 (BioGRID) [PMID 32877691]; MRPS30 (BioGRID) [PMID 32877691]; MRPS31 (BioGRID) [PMID 32877691].
C8orf82 interacts with MRPS33 (BioGRID) [PMID 32877691]; MRPS34 (BioGRID) [PMID 32877691]; MRPS35 (BioGRID) [PMID 32877691]; MRPS5 (BioGRID) [PMID 32877691]; MRPS6 (BioGRID) [PMID 32877691]; MRPS7 (BioGRID) [PMID 32877691]; MRPS9 (BioGRID) [PMID 32877691]; MT-CO2 (BioGRID) [PMID 32877691]; MTNAP1 (BioGRID) [PMID 32877691]; MTRES1 (BioGRID) [PMID 32877691]; NDUFA12 (BioGRID) [PMID 32877691]; NDUFA2 (BioGRID) [PMID 32877691]; NDUFA5 (BioGRID) [PMID 32877691]; NDUFA6 (BioGRID) [PMID 32877691]; NDUFA7 (BioGRID) [PMID 32877691]; NDUFA9 (BioGRID) [PMID 32877691]; NDUFAF2 (BioGRID) [PMID 32877691]; NDUFAF3 (BioGRID) [PMID 32877691]; NDUFAF4 (BioGRID) [PMID 32877691]; NDUFS1 (BioGRID) [PMID 32877691]; NDUFS2 (BioGRID) [PMID 32877691]; NDUFS3 (BioGRID) [PMID 32877691]; NDUFS4 (BioGRID) [PMID 32877691]; NDUFS6 (BioGRID) [PMID 32877691]; NDUFS7 (BioGRID) [PMID 32877691].
C8orf82 interacts with NDUFS8 (BioGRID) [PMID 32877691]; NDUFV1 (BioGRID) [PMID 32877691]; NDUFV2 (BioGRID) [PMID 32877691]; NDUFV3 (BioGRID) [PMID 32877691]; NFS1 (BioGRID) [PMID 32877691]; NME4 (BioGRID) [PMID 32877691]; OGDH (BioGRID) [PMID 32877691]; PAM16 (BioGRID) [PMID 32877691]; PDCL3 (BioGRID) [PMID 32877691]; PDK1 (IntAct/BioGRID) [PMID 29568061]; POLDIP3 (BioGRID) [PMID 32877691]; PRRC2B (BioGRID) [PMID 32877691]; PSPC1 (BioGRID) [PMID 32877691]; PTCD3 (BioGRID) [PMID 32877691]; PYCR1 (BioGRID) [PMID 32877691]; PYCR2 (BioGRID) [PMID 32877691]; QKI (BioGRID) [PMID 32877691]; QRSL1 (BioGRID) [PMID 32877691]; RAVER1 (BioGRID) [PMID 32877691]; RBM20 (BioGRID) [PMID 32877691]; RBM33 (BioGRID) [PMID 32877691]; SF1 (BioGRID) [PMID 32877691]; SFPQ (BioGRID) [PMID 32877691]; SHMT2 (BioGRID) [PMID 32877691]; SLC30A9 (BioGRID) [PMID 32877691].
C8orf82 interacts with SLIRP (BioGRID) [PMID 32877691]; TACO1 (BioGRID) [PMID 32877691]; TDRD3 (BioGRID) [PMID 32877691]; TFAM (BioGRID) [PMID 32877691]; TIMM44 (BioGRID) [PMID 32877691]; TRAP1 (BioGRID) [PMID 34079125]; TRIM67 (BioGRID) [PMID 36215168]; TRMT61B (IntAct/BioGRID) [PMID 29568061]; TSFM (BioGRID) [PMID 32877691]; TXNDC9 (BioGRID) [PMID 32877691]; UPF1 (BioGRID) [PMID 32877691]; VAMP3 (BioGRID) [PMID 32877691]; VARS2 (BioGRID) [PMID 32877691]; VWA8 (BioGRID) [PMID 32877691]; WDR33 (BioGRID) [PMID 32877691]; ZFR (BioGRID) [PMID 32877691]; ZRANB1 (BioGRID) [PMID 35944360].